Organism: Candida dubliniensis CD36
Source: Gene Ontology annotations
Aspect: cellular component
Evidence codes: IEA electronic annotation

Genes annotated directly (1):
- YPT31 (Rab family GTPase): located in, IEA

GO term: cleavage furrow leading edge
The 'trough' of the cleavage furrow. This is the part of the cleavage furrow closest to the contractile ring.
Identifier: GO:0090689
Parent terms: is a cellular anatomical structure; part of cleavage furrow
